Disease: atrial fibrillation
Species: Xenopus laevis
Database: Alliance of Genome Resources disease annotations
Description: A heart conduction disease that is characterized by uncoordinated electrical activity in the heart's upper chambers (the atria), which causes the heartbeat to become fast and irregular and has symptoms palpitations, weakness, fatigue, lightheadedness, dizziness, confusion, shortness of breath and chest pain.
Identifier: DOID:0060224
Synonyms: A-fib; AFib; atrial fibrillations; auricular fibrillation; auricular fibrillations; persistent atrial fibrillation
Parent terms: is a heart conduction disease; is a Cardiac Arrhythmias
Child terms with annotated genes: familial atrial fibrillation (27)
Evidence codes: IEA electronic annotation

Associated genes (83):
- ace.L (angiotensin I converting enzyme L homeolog): implicated via orthology, IEA based on ACE (Hsa)
- agt.L (angiotensinogen L homeolog): implicated via orthology, IEA based on AGT (Hsa)
- agt.S (angiotensinogen S homeolog): implicated via orthology, IEA based on AGT (Hsa)
- agtr1.L (angiotensin II receptor type 1 L homeolog): marker via orthology, IEA based on AGTR1 (Hsa)
- agtr1.S (angiotensin II receptor type 1 S homeolog): marker via orthology, IEA based on AGTR1 (Hsa)
- agxt2.L (alanine--glyoxylate aminotransferase 2 L homeolog): implicated via orthology, IEA based on AGXT2 (Hsa)
- agxt2.S (alanine--glyoxylate aminotransferase 2 S homeolog): implicated via orthology, IEA based on AGXT2 (Hsa)
- alb.L (albumin L homeolog): marker via orthology, IEA based on ALB (Hsa)
- alb.S (albumin S homeolog): marker via orthology, IEA based on ALB (Hsa)
- ank2.L (ankyrin 2, neuronal L homeolog): implicated via orthology, IEA based on ANK2 (Hsa)
- ank2.S (ankyrin 2, neuronal S homeolog): implicated via orthology, IEA based on ANK2 (Hsa)
- apln.L (apelin L homeolog): marker via orthology, IEA based on APLN (Hsa)
- apln.S (apelin S homeolog): marker via orthology, IEA based on APLN (Hsa)
- cand2.L (cullin-associated and neddylation-dissociated 2 (putative) L homeolog): implicated via orthology, IEA based on CAND2 (Hsa)
- cd36.L (CD36 molecule (CD36 blood group) L homeolog): marker via orthology, IEA based on CD36 (Hsa)
- cd36.S (CD36 molecule (CD36 blood group) S homeolog): marker via orthology, IEA based on CD36 (Hsa)
- cd40.L (CD40 molecule, TNF receptor superfamily member 5 L homeolog): marker via orthology, IEA based on CD40 (Hsa)
- cd40.S (CD40 molecule, TNF receptor superfamily member 5 S homeolog): marker via orthology, IEA based on CD40 (Hsa)
- cdkn1a.L (cyclin-dependent kinase inhibitor 1A L homeolog): marker via orthology, IEA based on CDKN1A (Hsa)
- cdkn1a.S (cyclin-dependent kinase inhibitor 1A S homeolog): marker via orthology, IEA based on CDKN1A (Hsa)
- crp.2.L (C-reactive protein, pentraxin-related, gene 2 L homeolog): marker via orthology, IEA based on CRP (Hsa)
- crp.2.S (C-reactive protein, pentraxin-related, gene 2 S homeolog): marker via orthology, IEA based on CRP (Hsa)
- crp.4.L (C-reactive protein, pentraxin-related, gene 4 L homeolog): marker via orthology, IEA based on CRP (Hsa)
- crp.L (C-reactive protein, pentraxin-related L homeolog): marker via orthology, IEA based on CRP (Hsa)
- edn1.L (endothelin 1 L homeolog): marker via orthology, IEA based on EDN1 (Hsa)
- edn1.S (endothelin 1 S homeolog): marker via orthology, IEA based on EDN1 (Hsa)
- flt1.L (fms-related tyrosine kinase 1 L homeolog): marker via orthology, IEA based on FLT1 (Hsa)
- flt1.S (fms-related tyrosine kinase 1 S homeolog): marker via orthology, IEA based on FLT1 (Hsa)
- gata5.L (GATA binding protein 5 L homeolog): implicated via orthology, IEA based on GATA5 (Hsa)
- gata5.S (GATA binding protein 5 S homeolog): implicated via orthology, IEA based on GATA5 (Hsa)
- gja1.L (gap junction protein alpha 1 L homeolog): marker via orthology, IEA based on GJA1 (Hsa)
- gja1.S (gap junction protein alpha 1 S homeolog): marker via orthology, IEA based on GJA1 (Hsa)
- gja5.L (gap junction protein alpha 5 L homeolog): marker via orthology, IEA based on GJA5 (Hsa)
- gja5.S (gap junction protein alpha 5 S homeolog): marker via orthology, IEA based on GJA5 (Hsa)
- gpx3.L (glutathione peroxidase 3 L homeolog): marker via orthology, IEA based on GPX3 (Hsa)
- gpx3.S (glutathione peroxidase 3 S homeolog): marker via orthology, IEA based on GPX3 (Hsa)
- gsn.L (gelsolin L homeolog): implicated via orthology, IEA based on GSN (Hsa)
- gsn.S (gelsolin S homeolog): implicated via orthology, IEA based on GSN (Hsa)
- hgf.L (hepatocyte growth factor L homeolog): marker via orthology, IEA based on HGF (Hsa)
- hgf.S (hepatocyte growth factor S homeolog): marker via orthology, IEA based on HGF (Hsa)
- hif1a.L (hypoxia inducible factor 1 subunit alpha L homeolog): marker via orthology, IEA based on HIF1A (Hsa)
- hif1a.S (hypoxia inducible factor 1 subunit alpha S homeolog): marker via orthology, IEA based on HIF1A (Hsa)
- il6.L (interleukin 6 L homeolog): marker via orthology, IEA based on IL6 (Hsa)
- il6.S (interleukin 6 S homeolog): marker via orthology, IEA based on IL6 (Hsa)
- isl1.L (ISL LIM homeobox 1 L homeolog): implicated via orthology, IEA based on ISL1 (Hsa)
- isl1.S (ISL LIM homeobox 1 S homeolog): implicated via orthology, IEA based on ISL1 (Hsa)
- kcne1.L (potassium channel, voltage gated subfamily E regulatory beta subunit 1 L homeolog): implicated via orthology, IEA based on KCNE1 (Hsa)
- kcne2.L (potassium channel, voltage gated subfamily E regulatory beta subunit 2 L homeolog): implicated via orthology, IEA based on KCNE2 (Hsa)
- kcnj2.L (potassium inwardly rectifying channel subfamily J member 2 L homeolog): marker via orthology, IEA based on KCNJ2 (Hsa)
- kcnj2.S (potassium inwardly rectifying channel subfamily J member 2 S homeolog): marker via orthology, IEA based on KCNJ2 (Hsa)
- kcnj5.L (potassium inwardly rectifying channel subfamily J member 5 L homeolog): implicated via orthology, IEA based on KCNJ5 (Hsa)
- kcnj5.S (potassium inwardly rectifying channel subfamily J member 5 S homeolog): implicated via orthology, IEA based on KCNJ5 (Hsa)
- kcnq1.L (potassium channel, voltage gated KQT-like subfamily Q, member 1 L homeolog): implicated via orthology, IEA based on KCNQ1 (Hsa)
- kcnq1.S (potassium channel, voltage gated KQT-like subfamily Q, member 1 S homeolog): implicated via orthology, IEA based on KCNQ1 (Hsa)
- mmp1.L (matrix metallopeptidase 1 L homeolog): marker via orthology, IEA based on MMP1 (Hsa)
- mmp1.S (matrix metallopeptidase 1 S homeolog): marker via orthology, IEA based on MMP1 (Hsa)
- mmp2.S (matrix metallopeptidase 2 S homeolog): marker via orthology, IEA based on MMP2 (Hsa)
- mmp3.L (matrix metallopeptidase 3 L homeolog): implicated via orthology, IEA based on MMP3 (Hsa)
- mmp9.2.L (matrix metallopeptidase 9 gene 2 L homeolog): marker via orthology, IEA based on MMP9 (Hsa)
- mmp9.2.S (matrix metallopeptidase 9 gene 2 S homeolog): marker via orthology, IEA based on MMP9 (Hsa)
- mmp9.S (matrix metallopeptidase 9 gene 1 S homeolog): marker via orthology, IEA based on MMP9 (Hsa)
- ptgir.L (prostaglandin I2 receptor L homeolog): marker via orthology, IEA based on PTGIR (Hsa)
- ptgir.S (prostaglandin I2 receptor S homeolog): marker via orthology, IEA based on PTGIR (Hsa)
- ren.S (renin S homeolog): marker via orthology, IEA based on REN (Hsa)
- robo1.L (roundabout guidance receptor 1 L homeolog): marker via orthology, IEA based on ROBO1 (Hsa)
- robo1.S (roundabout guidance receptor 1 S homeolog): marker via orthology, IEA based on ROBO1 (Hsa)
- serpine1.L (serpin peptidase inhibitor, clade E (nexin, plasminogen activator inhibitor type 1), member 1 L homeolog): marker via orthology, IEA based on SERPINE1 (Hsa)
- serpine1.S (serpin peptidase inhibitor, clade E (nexin, plasminogen activator inhibitor type 1), member 1 S homeolog): marker via orthology, IEA based on SERPINE1 (Hsa)
- slit2.L (slit guidance ligand 2 L homeolog): marker via orthology, IEA based on SLIT2 (Hsa)
- slit2.S (slit guidance ligand 2 S homeolog): marker via orthology, IEA based on SLIT2 (Hsa)
- sod1.L (superoxide dismutase 1 L homeolog): marker via orthology, IEA based on SOD1 (Hsa)
- sod1.S (superoxide dismutase 1 S homeolog): marker via orthology, IEA based on SOD1 (Hsa)
- tcf21.L (transcription factor 21 L homeolog): implicated via orthology, IEA based on TCF21 (Hsa)
- tcf21.S (transcription factor 21 S homeolog): implicated via orthology, IEA based on TCF21 (Hsa)
- tgfb1.L (transforming growth factor beta 1 L homeolog): marker via orthology, IEA based on TGFB1 (Hsa)
- tgfb1.S (transforming growth factor beta 1 S homeolog): marker via orthology, IEA based on TGFB1 (Hsa)
- tlr2.L (toll like receptor 2 L homeolog): marker via orthology, IEA based on TLR2 (Hsa)
- tlr2.S (toll like receptor 2 S homeolog): marker via orthology, IEA based on TLR2 (Hsa)
- tnf.L (tumor necrosis factor L homeolog): marker via orthology, IEA based on TNF (Hsa)
- tnf.S (tumor necrosis factor S homeolog): marker via orthology, IEA based on TNF (Hsa)
- vegfa.L (vascular endothelial growth factor A L homeolog): marker via orthology, IEA based on VEGFA (Hsa)
- vegfa.S (vascular endothelial growth factor A S homeolog): marker via orthology, IEA based on VEGFA (Hsa)
- vwf.L (von Willebrand factor L homeolog): implicated via orthology, IEA based on VWF (Hsa)

Further genes annotated to more specific terms (18):
zfhx3.L, myl4.L, scn1b.S, nppa.S, nppa.L, scn1b.L, nkx2-6.L, scn5a.S, kcna5.L, nup155.L, nkx2-6.S, scn3b.S, kcna5.S, scn5a.L, zfhx3.S, scn2b.L, scn3b.L, myl4.S
